Organism: Homo sapiens
Source: miEAA, GO Annotations indirect mature

microRNAs (13):
- hsa-miR-130b-5p
- hsa-miR-148a-5p
- hsa-miR-26b-5p
- hsa-miR-335-5p
- hsa-miR-4303
- hsa-miR-4753-3p
- hsa-miR-4762-3p
- hsa-miR-4768-5p
- hsa-miR-6809-3p
- hsa-miR-6817-3p
- hsa-miR-6833-3p
- hsa-miR-6873-3p
- hsa-miR-7110-3p

microRNA set: negative regulation of elastin catabolic process (GO:0060311)
